Organism: Homo sapiens
Source: Enrichr library GO Biological Process 2026
Set type: genes annotated to a Gene Ontology biological process
Resource: http://www.geneontology.org/

Genes (9):
- TYRP1 (tyrosinase related protein 1)
- DCT (dopachrome tautomerase)
- CITED1 (Cbp/p300 interacting transactivator with ED-rich tail 1)
- TRPC1 (transient receptor potential cation channel subfamily C member 1)
- TYR (tyrosinase)
- MC1R (melanocortin 1 receptor)
- ASIP (agouti signaling protein)
- OCA2 (OCA2 melanosomal transmembrane protein)
- SLC45A2 (solute carrier family 45 member 2)

Set: Melanin Biosynthetic Process (GO:0042438)
